Organism: Danio rerio
Source: Alliance of Genome Resources disease annotations
Evidence codes: IEA electronic annotation

Associated genes (3):
- col6a3 (collagen, type VI, alpha 3): implicated via orthology, IEA based on COL6A3 (Hsa)
- ddb1 (damage specific DNA binding protein 1): implicated via orthology, IEA based on DDB1 (Hsa)
- ndufa11 (NADH:ubiquinone oxidoreductase subunit A11): implicated via orthology, IEA based on NDUFA11 (Hsa)

Further genes annotated to more specific terms (104):
aifm1, ankk1, ap4e1, aptx, arpc4, arpc4l, cacna1c, cacna1ia, cct3, chd3, cnot1, cntnap2a, cntnap2b, dcdc2b, dclk1a, dclk2a, dhx30, diaph2, diaph3, dnaaf4, drd2a, drd2b, drd4-rs, drd4a, drd4b,
dscaml1, eef1da, eef1db, elavl4, f5, fbxw7, fdxr, flvcr1, foxp1a, foxp1b, foxp2, gabbr1a, gabbr1b, gamt, gatm, gnai1, gnaia, gon4la, gon4lb, gria2a, gria2b, ikbkg, il1fma, inpp4aa, inpp4ab,
madd, med16, mef2ca, mef2cb, meis2a, meis2b, nav3, ntng2a, ntng2b, orai1a, orai1b, otofa, otofb, pik3r5, pnkp, polg, prps1a, prps1b, prpsap1, prpsap2, rnf168, sel1l, setd1a, setd1ba, setd1bb,
setx, slc6a4a, slc6a4b, smg9, stim1a, stim1b, syn1, taf8, tanc1b, tanc2a, tanc2b, thumpd1, tiam1a, tiam1b, tiam2a, timm13, timm8a, timm8b, tmem43, tnpo1, tnpo2a, tnpo2b, tnrc6ba, tnrc6bb.1, ube4a,
ywhabl, ywhaz, zc4h2, znf142

Disease: communication disorder
A specific developmental disorder that involves specific developmental disorders of speech and language.
Identifier: DOID:2033
Synonyms: Acquired Communication Disorder; acquired communication disorders; Childhood Communication Disorder; childhood communication disorders; Communication Disabilities; Communication Disability
Parent terms: is a specific developmental disorder; is a Neurobehavioral Manifestations; is a Neurodevelopmental Disorders
Child terms with annotated genes: agnosia (25); learning disability (21); speech disorder (28); language disorder (49)
